Gene set: hsa-miR-34b-3p
Species: Homo sapiens
Database: Harmonizome dataset MiRTarBase microRNA Targets
Link: http://mirtarbase.mbc.nctu.edu.tw/php/detail.php?mirtid=MIRT006458
Set type: microRNA
Association: target gene-microRNA associations from low-throughput or high-throughput microRNA targeting studies
Measurement: association by data aggregation

Genes (13):
CCND1, CDK4, CDK6, ENOSF1, JAG1, MET, MYC, MYCN, NANOG, NOTCH1, SOX2, VEGFA, ZAP70
